growing cell tip
Schizosaccharomyces pombe, Gene Ontology annotations

The region at either end of the longest axis of a cylindrical or elongated cell, where polarized growth occurs.

Identifier: GO:0035838
Synonyms: growing cell end
Parent terms: is a site of polarized growth; is a cell tip
Child terms with annotated genes: old growing cell tip (12); new growing cell tip (8); cell cortex of growing cell tip (19); plasma membrane of growing cell tip (1)
Aspect: cellular component
Evidence codes: EXP inferred from experiment; IBA biological aspect of ancestor; IDA direct assay; IMP mutant phenotype

Genes annotated directly (15):
- cam1 (calmodulin): is active in, IDA PMID:9635188
- cap1 (adenylyl cyclase-associated protein Cap1): is active in, IDA PMID:26542710
- ede1 (EPS15 repeat-containing family actin cortical patch component protein): is active in, IDA PMID:30044717
- fhn1 (eisosome assembly protein Fhn1): is active in, IDA PMID:21900489
- hhp2 (serine/threonine protein kinase (CK1 family) Hhp2): is active in, IDA PMID:29742018
- mac1 (protein Mac1): is active in, IBA
- mug33 (protein mug33): is active in, IMP (existence overlaps mitotic interphase) PMID:21652630; IBA
- orb6 (serine/threonine protein kinase Orb6): is active in, IDA (existence overlaps mitotic interphase) PMID:9636183
- rga2 (putative Rho-type GTPase-activating protein Rga2): is active in, IDA PMID:18793338
- rga3 (Rho-type GTPase-activating protein Rga3): is active in, IDA PMID:30279276
- rga8 (putatiRho-type GTPase-activating protein Rga8): is active in, IDA PMID:14506270
- rho1 (Rho family GTPase Rho1): is active in, IDA (existence overlaps mitotic interphase) PMID:9491802
- tea1 (cell end marker Tea1): is active in, IDA (existence overlaps mitotic G1 phase; existence overlaps mitotic S phase; existence overlaps mitotic G2 phase) PMID:9200612
- trs120 (TRAPP complex subunit Trs120): is active in, EXP (existence overlaps mitotic interphase) PMID:27082518
- ypt3 (Rab11 family GTPase Ypt3): part of, IDA PMID:27082518

Further genes annotated to more specific terms (27):
rgf1, ags1, gef1, for3, mor2, meu17, rga4, gas1, end4, ssp1, rax2, sec3, dis2, tea4, scd1, spa2, bgs4, rho2, myo52, bgs1, sec8, vrp1, sec6, knk1, dma1,
kin1, cdc42
